Organism: Homo sapiens
Source: ChEA3 tissue library, other lower GI
Content: genes co-expressed with the factor in samples of this tissue

Co-expressed genes (300):
HECA, CAB39, USP12, TM9SF2, BCL2L11, SLC35D1, RPS6KA3, TDRD7, MAN1A1, ABCB10, PICALM, SGMS1, ITPRID2, PIK3CB, PSEN1, SERINC1, EGLN1, RMND5A, SNX4, IL13RA1, YPEL2, KCTD3, PCGF5, NBR1, CPD,
SH3BGRL2, UBR2, SNX2, PPP1R15B, KDM7A, VAPA, MCU, USP38, CD2AP, PLOD2, EDEM3, ARFGEF2, PPP4R3A, ARHGAP12, RAP1A, SH3GLB1, ATL2, NEK7, AFF1, AGFG1, CREBL2, CASP3, CDK8, MTM1, ATP11B,
BIVM-ERCC5, GFPT1, SESN1, SLC40A1, CCDC50, NPTN, DENND11, CAMK2D, SP1, ELF1, RAVER2, RRAS2, CDKN1B, PANK3, TRAPPC8, C1GALT1, GNA13, MAPK14, RAPGEF5, NDFIP2, CTNND1, MARCHF6, GALNT1, NCOA4, VPS35,
SEC24A, MED14, PON2, DSC2, ABCD3, KIF5B, ERLIN2, STX3, MTMR4, CD164, CCNG1, CLINT1, NCKAP1, CAST, RNF19A, FEM1B, LIMA1, PROS1, KAT2B, CEMIP2, ATE1, MPP7, ERAP1, RAPH1, PTP4A1,
UBE2J1, PUM2, SCYL2, EEIG2, KLHDC2, OPA1, PPP1R21, NR2C2, COPB1, EIF4EBP2, GPRIN3, IPMK, GLCE, SOS2, EPCAM, ATP8B1, NT5C3A, GPR160, KDM3A, GPBP1L1, AP5M1, CDK17, GALNT3, CLCN3, ZC3H12C,
ABI1, DUSP16, PPM1A, WWP1, EML4, MAN2A1, STK38, CEBPG, MACIR, GCH1, LBR, KCTD9, ACTR3, RHOT1, MGAT4A, B3GNT5, NCOA2, DHX32, KBTBD2, ARRDC4, HIPK1, YWHAZ, SETD3, RAB6A, FBXO34,
RAB11FIP1, CDV3, UGT8, VAV3, ELOVL7, ANO6, EFR3A, SAP30L, APOL6, FOXJ3, VPS36, MCL1, LRPPRC, SLC30A1, WAC, ZNF189, PKN2, UBE4A, FAM135A, GRSF1, IBTK, ACBD5, VPS13A, CHUK, LY75,
LMBRD1, LRRC8D, FBXL3, DDX3X, SPRY2, ARFGEF1, BTBD1, STRN, YES1, GNG12, NFATC2, PDE8A, RIOK3, CPEB4, GCNT1, NPEPPS, TOMM70, CD46, F2RL1, AGO4, RALB, UBL3, PTBP3, ESYT2, NAPEPLD,
PAFAH1B1, IARS2, KLF5, CD302, PDCD6IP, NFKBIZ, CSDE1, FCHO2, TMEM245, ABHD3, AP1AR, TDP2, FMO4, PDP1, CYRIB, TRAPPC11, PPP4R3B, USP24, ALS2, CTNNB1, BRWD3, PJA2, DOP1A, CUL3, PDLIM5,
DTX3L, MKRN1, NRAS, GFI1, B4GALT5, MCMBP, APAF1, SH3RF1, ERBIN, ANKMY2, CCDC47, RAPGEF2, RBM33, SOS1, DENND4C, KITLG, MTUS1, LNX2, RAP2A, ZNF160, CCDC93, IREB2, MFSD1, KIF13A, ATP6V1B2,
SNX7, SEL1L, RTN4, GALC, CNOT6L, ZNF664, PLPP6, LMBRD2, SHLD2, ADD3, LRCH1, SARAF, FRMD3, ARHGAP18, NECAP1, CRYBG1, GBP3, CHPT1, PROX1, ATXN7, HEATR5B, LTA4H, SYNJ1, PRKAA1, CCNL1,
NET1, SACK1B, PLCXD2, UAP1, ATP9A, SUCLG2, ETV3, PELI2, EIF5, DSG2, TTC13, MBNL3, PFKFB2, ATP1B3, SLC35F5, RAB22A, TBK1, DPP8, IPO8, SLC25A24, GAREM1, ASAP2, TBC1D23, SNX3, SEMA6D

Transcription factor: KLF3 (KLF transcription factor 3)
